Gene set: Ovary_cancer_cell_line
Species: Homo sapiens
Database: Enrichr library Jensen TISSUES
Set type: genes or proteins expressed in a tissue or cell type
Resource: http://tissues.jensenlab.org/

Genes (62):
- PTP4A2 (protein tyrosine phosphatase 4A2)
- DACH1 (dachshund family transcription factor 1)
- TNF (tumor necrosis factor)
- ONECUT3 (one cut homeobox 3)
- PARP1 (poly(ADP-ribose) polymerase 1)
- MAPK3 (mitogen-activated protein kinase 3)
- PTEN (phosphatase and tensin homolog)
- AKT1 (AKT serine/threonine kinase 1)
- TP53 (tumor protein p53)
- PLAU (plasminogen activator, urokinase)
- MUC1 (mucin 1, cell surface associated)
- ESR1 (estrogen receptor 1)
- MMP9 (matrix metallopeptidase 9)
- CASP3 (caspase 3)
- ANXA5 (annexin A5)
- XIAP (X-linked inhibitor of apoptosis)
- ERBB3 (erb-b2 receptor tyrosine kinase 3)
- SRC (SRC proto-oncogene, non-receptor tyrosine kinase)
- ERCC1 (ERCC excision repair 1, endonuclease non-catalytic subunit)
- CDK4 (cyclin dependent kinase 4)
- SNAI1 (snail family transcriptional repressor 1)
- CD44 (CD44 molecule (IN blood group))
- CASP8 (caspase 8)
- ESS2 (ess-2 spliceosome associated protein)
- HIF1A (hypoxia inducible factor 1 subunit alpha)
- CDKN2A (cyclin dependent kinase inhibitor 2A)
- TWNK (twinkle mtDNA helicase)
- TGFB1 (transforming growth factor beta 1)
- CDH2 (cadherin 2)
- BRCA1 (BRCA1 DNA repair associated)
- AKT2 (AKT serine/threonine kinase 2)
- SERPINE1 (serpin family E member 1)
- CCND1 (cyclin D1)
- DYRK1B (dual specificity tyrosine phosphorylation regulated kinase 1B)
- CDKN1A (cyclin dependent kinase inhibitor 1A)
- VEGFA (vascular endothelial growth factor A)
- TOP1 (DNA topoisomerase I)
- CYCS (cytochrome c, somatic)
- DIRAS3 (DIRAS family GTPase 3)
- IGF2BP3 (insulin like growth factor 2 mRNA binding protein 3)
- EGF (epidermal growth factor)
- JUN (Jun proto-oncogene, AP-1 transcription factor subunit)
- EPCAM (epithelial cell adhesion molecule)
- ABCG2 (ATP binding cassette subfamily G member 2 (JR blood group))
- F2 (coagulation factor II, thrombin)
- ACSBG1 (acyl-CoA synthetase bubblegum family member 1)
- FOLR1 (folate receptor alpha)
- MYC (MYC proto-oncogene, bHLH transcription factor)
- ABCB1 (ATP binding cassette subfamily B member 1)
- NDC80 (NDC80 kinetochore complex component)
- MAP2K7 (mitogen-activated protein kinase kinase 7)
- ERBB2 (erb-b2 receptor tyrosine kinase 2)
- CASP9 (caspase 9)
- ESR2 (estrogen receptor 2)
- MAPK8 (mitogen-activated protein kinase 8)
- MMP2 (matrix metallopeptidase 2)
- CCNB1 (cyclin B1)
- CDK2 (cyclin dependent kinase 2)
- CDH1 (cadherin 1)
- STAT3 (signal transducer and activator of transcription 3)
- BCL2L1 (BCL2 like 1)
- SNAI2 (snail family transcriptional repressor 2)
